Factor: FGFR1 (fibroblast growth factor receptor 1)
Organism: Homo sapiens
Source: GTRD 20.06 (part 2 of 5)
Method: at least one ChIP-seq meta-cluster of the factor in the promoter, -1000 to +100 bp from the transcription start site

Bound genes, continued:
CNOT11, CTSL, AC019257.2, PDGFRB, FAM217B, GABRB3, RAD23A, SQLE-DT, ENSG00000254427, DHX30, AL596244.1, ZNF549, ENSG00000180385, DLGAP4-AS1, CCN2, ZNF670-ZNF695, SMOC1, MYBBP1A, ZBTB22, TEFM, SLC25A16, BCKDHB, SH3TC2, PALS1, ENSG00000245552,
ZBTB20, LOC101928965, BAD, RUBCNL, HCCS-DT, ZNF266, CCDC121, QTMAN, DROSHA, MED14, BBIP1, AC092119.3, C6orf120, AC138466.1, KIT, FTX, SLF2, DUS2, CCDC78, NKTR, AC004771.4, HINT1, AC009133.4, RPA3, SEMA5B,
TECR, LAMTOR4, SPTLC1, FAM222B, SPSB3, LSM6, DCTD, MIR548AL, ENSG00000236519, EI24, ESRRA, RFC3, ATP6V0C, FBLIM1, PHYH, UQCRH, RAB5C, AL160313.1, MIR4482, CDNF, POLR3H, SLIT3, SACM1L, OSGIN2, SPG21,
BRIX1, TBL3, SEC13, GPRC5B, TRIM46, CYP26B1, ENSG00000231881, RDH13, SCAMP2, ENSG00000263958, ENSG00000267986, UBE2G1, BOP1, AHNAK, CRK, LYRM1, ENKD1, WDR90, LINC02168, LOC100422399, AC091729.2, CNNM4, ARHGAP22, PTGS1, ENSG00000260519,
FLNA, COASY, EIF4EBP2, NUDT8, LINC02321, NDUFS1, PHF14, ENSG00000250222, ZNF337-AS1, MIR3613, NDUFAB1, IARS2, SLC61A1, TRIM52, SBNO2, TIGD1, PRRT2, ABTB2, YPEL3, PDAP1, CNGA1, STMN3, MRNIP-DT, ENSG00000228323, ANKHD1,
ENSG00000267852, NALT1, MAD1L1, GEMIN2, ENSG00000228506, POLR2E, ENSG00000236333, TPRKB, PTENP1, CCDC25, ZBTB42, ENSG00000260404, SH3KBP1, CPLANE2, CHRNB4, SLC39A9, AC008734.2, RBM33, SERINC1, C16orf86, FUBP3, HECTD2, DTD1, RPL34-DT, PPP2R5E,
ADAT3, C9orf43, DYRK3-AS1, DDX50, SLC25A17, RNF114, ENSG00000283663, TXNDC15, RHOBTB3, TJP1, ZNF639, BTBD10, XRRA1, ZMYM5, KRAS, ZBTB34, S100A2, WIPI1, ENSG00000239569, SHPRH, CDADC1, SLC9A6, CACNG6, NOP10, DNAJB5-DT,
STARD7, CELF4, FEM1B, USP3-AS1, RBM15-AS1, SP2, ENSG00000235501, CLK3, DUSP19, LOC780529, ACKR2, AL359764.1, ODAD1, SPCS1, ADCK5, NXPE3, CFAP91, BEND5, DNAJC7, R3HCC1L, XRCC2, NOL7, PIK3AP1, IP6K2, ENSG00000277142,
CCNG1, TUBGCP6, SETD1A, SLC4A7, BRD3, SPRYD7, USP39, RAB30-DT, RPL26, PMS2, DUSP14, NR1D1, GGA3, SYNJ2BP, EPC1-AS1, ENSG00000232599, MAPK8IP1, SPATA2L, HEY2, IPMK, MIMS2, FRMD4B, ENSG00000263212, MTMR12, CKAP5,
ZNF569, ZNF331, SLC2A1-DT, VTI1A, RPGRIP1L, CSNK1G2, UBN1, TIPARP, PDZD2, LPAR2, DNAJC8, ENSG00000233825, TMEM218, HCCS, ZNF615, CCDC77, GARS1, SH3BP4, ANKHD1-DT, MRPL9, HEATR3, TMEM18, TUBB2B, PAAF1, ZNF804A,
RECQL5, AL023803.3, SOX1-OT, YY1, ENSG00000266673, SRRM2, STAC, ENSG00000225938, NOVA1-DT, ARV1, JRK, MIR6090, PDIA4, WDR12, ENSG00000266824, PNMA8A, AC079447.1, DNAAF4-CCPG1, LOC105372253, KIF11, CTSC, TERT, ENSG00000256825, HIP1, CRELD2,
BMS1P4-AGAP5, CIRBP, SSC5D, PRAG1, MIR99AHG, ENSG00000273179, KDM2B, LRPAP1, CCSER2, DRAP1, EPB41L3, POLR3B, DDX6, FBXO17, ENSG00000166272, NACAD, ENSG00000229539, SLC25A15, AC135050.5, PRKAR1B, ZFAS1, ARID5A, KCND3, METTL17, CRTC1,
SLC12A2-DT, CCDC106, ATP5PD, DDOST, ENSG00000227540, FAM219A, ENSG00000256407, HIGD2B, ATP23, PMEPA1, SON, WHRN, ACOX3, ETFDH, SNORD49A, ZNF701, AC073508.3, MAPKAP1, HDHD2, DEPDC5, ARPC2, SLC67A2, ZNF398, RPLP0, C17orf67,
RNF6, RNF167, ULK4, BAZ1A, ZC3H7A, KIF12, RFX1, ARFGEF1-DT, AC087752.3, SNX3, MPV17L2, CHST10, PGBD5, ENSG00000282996, GUK1, AC125494.1, ENSG00000271576, ENSG00000258569, COX5B, PPP1R15A, ENSG00000283108, ZNF75D, WASL, CRIM1, LIG3,
WRAP53, UNC13A, NUBP1, CAPN14, ENSG00000237945, KAT6A, MRPL48, DPF2, SYS1-DBNDD2, ENSG00000256030, ZNF816-ZNF321P, POP1, PCDHGC3, EIF2S3, CCDC43, UBB, RALGAPA1, PPIL6, RAB7A, MICOS10-DT, NPR1, HAT1, LBHD1, GREM1, RITA1,
RNVU1-28, SENP5, AGPAT5, RNF4, MPPED2, ENSG00000215158, NDUFB1, ZNHIT3, TEN1, TANGO6, TNRC18, EIF5A2, ENSG00000264070, MIR7-3HG, MAF1, FAM86B1, MIR1289-1, ZC3H8, WIZ, RLF, BCL2L12, SAP130, AC093904.1, LIMS1, CSTB,
MAP9, AP001412.1, DYNLL2, CRBN, COPS9, NLGN1, SMOX, ENSG00000272645, FZD4, DDX51, ACAD11, NPAS3, PDXP-DT, CATSPERD, MMADHC, FXYD6-FXYD2, ZBED11, TMEM203, SNHG31, MARCHF7, DGLUCY, JAG2, SEMA6D, ENSG00000244879, YWHAB,
TBC1D8, RARA-AS1, MARCHF6-DT, WDR82, MED4, TMED5, DORIP1, PDE5A, NAP1L4, HPCA, ATP5MF-PTCD1, PIH1D1, RALGPS1, ENSG00000269303, ZNF584, F12, SSPN, SCARF2, PRDX5, NACA, PRPF8, MTIF2, DNLZ, RPF2, TTLL6,
MED12L, BCL9, PRRG2, GANAB, ZHX1-C8orf76, DPH5, NME2, CDC14A, DZIP3, ENSG00000259349, PSMA6, ENSG00000256377, APRT, FAM181A-AS1, HTD2, ADGB-DT, INPP5F, ENHO, DXO, SCAMP1, VTA1, Z97353.2, CCDC28A-AS1, TMEM121B, MTMR9LP,
HRH3, MLLT1, ANKRD39, ARID2, ZKSCAN2, RAD17, PROSER1, ENSG00000218672, NMUR1, EEF1AKMT2, RPL18A, COQ8A, ANAPC4, CCDC112, GPATCH11, ANKMY2, GTF2A1-AS1, NCAPH2, ATRN, ETNK1-DT, ENSG00000231566, RHOBTB1, PSMC3, SUN1, ENSG00000267699,
SMIM1, CNKSR3, TSPAN18, RNU4-2, ZNF45, GPN2, GALNS, HARBI1, FRA10AC1, MYO5C, TBCK, AC026191.1, NOM1, UBQLN4, GSTZ1, CCT4, MAPK8, PIP4P2, CRABP1, H2AZ2-DT, GLI3, PDE4B, WEE2-AS1, TLE4, FASTKD5,
MNT, ELP3, TMED3, MFSD12, SH2D5, FUCA2, AP5M1, AP2A2, ENSG00000224441, FBXW8, WAC, ZNF397, GCA, ENSG00000273796, MIR4258, WSB2, WDSUB1, HSPA14, TMEM8B, PCDH19, CDYL, ZSCAN23, CNTNAP5-DT, UPP2, RGL2,
PHKB, BAG6, TMLHE, SOX13, TMEM161A, HMGN5, RGR, DYNC2I1, POLR2K, TDRD3, RWDD4, ENSG00000228274, TIAM2, RECQL4, ATG7, MIER3, ELP6, PRH1-PRR4, RBM28, AC025766.1, RPS5, SLC30A6-DT, DCBLD2, CASK, CENPK,
GPR108, CFAP263, GPR180, ZNF260, CTPS1, GPR199P, RIMS2, STAC2, ENSG00000203321, ZNF79, PPP1R3B, ENSG00000264920, AC006115.1, CLCN7, ZNF787, ENSG00000268061, RAB8B, ENSG00000267340, CCNA2, GALNT1, TTC3, FBLN1, MPHOSPH6, ENSG00000280571, ZNF598,
ADAT1, FASTKD2, SRPK1, COPZ1, CTNS, ALG14, ENSG00000271741, EIF4E, NQO1, AC099811.5, AC243571.2, TRIM36, BECN1, MORF4L2, KATNB1, NDUFA12, HSPA1B, ZNF56P, AL139424.1, BEX4, RPL6, TSNAXIP1, CRISPLD1, RASSF1, ENSG00000279114,
SNX25, HOOK1, ENSG00000259522, MLYCD, LAMTOR2, PCGF2, ENSG00000273154, ENTPD4, ABCF1, ENSG00000177418, PDLIM4, ENSG00000264914, MMUT, ELOA-AS1, CCDC169, UVRAG, NOL10, PDCD4, CTBP1-DT, ZNF433, FMNL1-AS1, ZNF652-AS1, LHX3, RNF122, H3-3A,
HMCES, AC004895.1, UBE2D1, MCM8-AS1, NDFIP2-AS1, ZNF491, ENSG00000215878, HYI-AS1, COLGALT1, PWWP2A, HCFC2, ACVR2B, REEP4, NR2C2, RABAC1, BIRC7, MOK, KCNK3, CCDC102B, PA2G4, PDP1, AC008667.3, LOC105372295, EIF4H, SNX15,
CEP55, KLHL25, ENSG00000260007, KIAA0930, SLC5A3, MIR4734, PCSK7, AC242988.1, LONP1, WDR86-AS1, HMGN1, METTL13, ZNF227, HSPA13, RELCH, ZNF792, PPIL3, YAE1, SCOC, ENSG00000276784, TGFBR3, KAT8, SNHG29, GBA2, ZNF10,
CFAP210, GPC1-AS1, CDCA5, ZSCAN30, ZFPL1, GTF2I, RNA5SP21, AKAP12, PRKACB, KAZN, GGN, AHI1, DTYMK, INO80, BCAR1, ENSG00000277830, KAT6B, ATF5, MORN2, ZNF592, TUBB, ARL5A, NR2F1, ZBED8L, AC010271.2,
SOAT1, CFL1P1, DENR, ELK4, CHMP1A, STRAP, BLOC1S1, TBC1D24, ARHGEF12, ENSG00000270069, SMAD3, PRR36, PRDM10, RANBP1, MAPK7, CORO2A, CDKL1, RPP38-DT, MTCL1, ZNF234, ENSG00000224358, SRRM4, ENSG00000283619, IRX2, AL162171.1,
ENSG00000280310, MSRB2, SLC26A11, STRN3, ADAMTS20, PPID, TADA2A, TNKS, EAPP, NIPSNAP3B, GNB3, PLEKHB2, DPP7, ERGIC1, TOMM6, PNKD, ORC6, MAN2A1, KCNJ6, ELK3, GAN, KLHL18, ENSG00000279711, ENSG00000277460, TOX3,
PURG, MYO6, ASS1, DARS1, ENSG00000170919, ENSG00000257052, ABHD17A, YIF1B, VDAC1, PSMD5, AC012615.4, ARPP19, RAB14, TRAF6, SBNO1, RSPO1, SAFB2, ENSG00000215237, POGK, SCAMP4, FBXO30, UBE2I, SMC1A, RPL10A, MRPL55,
ENSG00000119812, GPT2, ENSG00000267594, IKZF4, SMIM5, ENSG00000214347, CDKL3, TRAPPC2, NFASC, LRRC10B, ENSG00000267002, AQP5-AS1, ERCC3, MTHFS, ENSG00000249846, LMO4, KDM1A, CENPX, SMIM45, MAP1S, ENSG00000258465, ENSG00000272772, EXOC2, CALM3, GSTCD,
ATP4A, RBM17, SNHG16, LIPT1, ARHGAP1, CCT6P1, TUBA1A, DIS3, SEPSECS, DPYSL3, CTSB, SESN2, PSMB5, HMGCR, PHC2, CHD6, PPP1R3E, SMIM14, FGFR1, ENSG00000270761, ENSG00000130703, DYNLT2B, CENPS-CORT, CEP68, ZNF511,
EPHA2, FLVCR1-DT, CCDC88B, CCDC171, MICU3, SLC12A9, WARS1, GDF15, FAF1, ENSG00000247324, AC087280.2, LINC01484, METRNL, TMEM221, NACC1, TRMT6, GPR157, RC3H1-DT, EIF3F, RPL36A-HNRNPH2, F3, METTL3, ANKRD37, STRN, SDK1,
LRIF1, WIPI2, ENSG00000259424, CYP51A1-AS1, LUC7L3, HYKK, SEPTIN7P2, DNAJC16, PHACTR2, SH3BGR, ZNF248, UBAP2L, ADAM9, DMTF1-AS1, AC068473.5, C11orf24, TUBB2A, ENSG00000260742, FLOT2, RIOX2, KDM7A-DT, CHCHD6, RFX4, PPIB, AL392083.1,
RPA1, GBX2-AS1, SMOC2, FER, HYPK, CENPU, SLC35E1, TPGS2, MAN2B2, ENSG00000225850, ENSG00000248121, LINC01778, RRAGA, ANKS1A, RUVBL2, ENSG00000260057, GOLGA3, AC006511.4, CKLF, ENSG00000259577, CNTNAP5, NAT14, CAPRIN1, TMBIM4, AC093249.2,
AFAP1, FBXO31, KCNQ1DN, BSX, AL355075.4, GTSE1, WDR53, MARCHF9, ENSG00000262304, AGRN, NPPB, SPIN3, RAB5IF, TPP1, FAM86B2-DT, ENSG00000111780, RPRD1A, WDR1, STXBP5L, ENSG00000246560, CAPN5, IDH1-AS1, SPOCK3, MADD, MYL3,
LMNB1-DT, IL11RA, NCAM2, FMN2, KIF20A, TTC12, DAGLB, TRAPPC2L, RAB5B, LOC115308161, NOP9, RNF185, PTPRG, LINS1, CAMTA2, CORO1B, C18orf32, RPP25L, ENSG00000145075, SMIM7, NME6, NREP, CARF, NT5C3B, RRP7BP,
ANKFY1, KPNA2, ENSG00000236021, JAZF1, ATP2C1, CENPP, KXD1, CACNB4, MIR3936HG, KPNA4, USP31, KMT5A, MRGPRG-AS1, CCNL1, TXNDC9, MFN1, ETV3, NAA30, SPTAN1, PRKD3, CD46, RMP24, GLT8D1, AKAP2, ZFP14,
INPP5E, TMEM9, MEGF8, VIRMA, FADS2, CALCOCO1, ENSG00000279257, CPD, PTGFR, DLST, ABCA1, PRR5-ARHGAP8, SNAP23, RASSF3, CARD8-AS1, ALOX5, MIR4449, ENSG00000266202, ZNF324, AKT2, RPS27L, GPR17, TRNP1, MRPL14, CDIPT,
PTP4A2, TFE3, ATP10D, ESRRB, ENSG00000258748, SEC63, RASSF3-AS1, MNAT1, ABHD12, LINC03053, C19orf25, PTPRA, USP38-DT, HDHD5-AS1, DLX2, WDR83, DCPH1, CTSF, KATNAL1, GNAQ, ISCA2, ZNF680, ENSG00000204060, SFPQ, ETS2,
PEPD, LGALS3BP, SUSD1, ZSCAN32, PYGO1, IDH3A, ADAMTSL2, WDR27, RPTOR, MYL12B, PPFIA4, SLMAP, TOMM22, PRXL2B, SEH1L, SLC60A2, ADCY6-DT, GNG2, PIK3IP1, TIGD5, AL034428.1, MFAP3, AKAP8, FBXO3, KCNJ3,
AC018552.3, USP34, FGFR3, PCNX1, SLC49A4, CCDC163, ESPN, LOC105376060, RAB33B-AS1, ZNF283, ZNF516-DT, IKBKB, HIF1AN, RIOK2, MRPL36, CACNG2, DCAF13, XKR4, COA7, AC068724.1, EEF1E1, CNIH2, CCP110, SEMA7A, C6orf52,
B4GALNT1, C19orf12, SLC39A8, AFAP1L2, ANLN, AC005229.4, COCH, PIGQ, ENSG00000242337, P4HA1, LRRC14, CLCC1, DNAAF4, PPP3CA-DT, USP32, ZFP90, PPIL2, ENSG00000271380, CRMP1, MTAP, SERF2, SEC1P, PRDM16, ARL13B, CCT6B,
MORC2, SPTLC2, ENSG00000261427, NUCKS1, RPL13P5, ENSG00000267140, MAN1A2, CYB5D1, ZNF419, TRIM37, NISCH, COMMD8, DKK1, KATNBL1, CDKN1C, MEX3A, ENSG00000257355, ENSG00000272068, EPAS1, ENSG00000261487, KTN1-AS1, DNAI7, CENPA, MID1IP1, ZNF649,
AP3B1, RPN2, PRKX, SUB1, HELLS, CREBRF, NOP58, COG3, MED10, GADD45GIP1, P4HTM, PPT2, CASTOR1, CEP76, GNAZ, NDUFA13, SPECC1-DT, ZNF790, CD9, H2BC11, ENSG00000203804, U2SURP-AS1, CEBPA, AC008735.2, HSD17B8,
LINC02175, C1RL, WWP2, GADD45A, ZNF579, HSPA1L, IZUMO4, CHST9, PTHLH, ABTB3, LINC00665, EGR1, BCL11A, UNC119, TRIM35, ENSG00000133961, COQ7-DT, RARG, MOB3A, ENSG00000259467, CHTF18, FBXW9, TGOLN2, CACNG4, TEP1,
DCAF16, UBE2E2, AC142472.1, AC015849.2, UEVLD, GPKOW, C12orf75, SYNJ1, MIX23, MIR6790, DRC1, ZSWIM7, ZBTB45, PPP1R1A, ENSG00000271714, MON1A, GHITM, C3orf80, SYTL2, HDGFL3, B4GALT3, CABIN1, ARFIP1, UBE2H, PRKAB2,
JOSD1, RIPOR3, TTC39C-AS1, ENSG00000279407, MIPEP, PRRC2C, SF3B3, UTRN, ARFGAP1, MCRS1, NCK2, LOXL3, CLVS2, ANKHD1-EIF4EBP3, VWA5B2, TDH-AS1, PRRC2A, TMEM168, OSBPL11, MEIS2, DDX41, EXOSC7, OTX1, PRPF40B, KAZALD1-DT,
AC114956.3, SQSTM1, PEX11B, FAT1, TBC1D10B, GTPBP3, TOR1AIP2, ZNF793-AS1, TET3, HMGB2, ENSG00000226803, NEDD8, WBP4, CBFA2T3, TPST2, CREBBP, ENSG00000064489, DAB2IP, SLC39A7, CEBPB, FSD1, ASAP3, AL023806.1, PDLIM1, SLC39A1,
FOS, KHDC1, ADGRB3, ENSG00000259053, HDIP1, ENSG00000230641, TUBGCP2, ZNF675, PHF13, ACAD9, AC068205.2, AL158152.2, ARMC2, ENSG00000229582, AC009163.7, ANKRD34A, AC007637.1, RAB22A, ADCY9, CAPNS1, RNF170, PSEN1, ZNF702P, ARL15, ELOVL2,
NLN, AGPAT1, PELI3, STAMBP, SLC38A2-AS1, ENSG00000260281, RAB18, SRF, PIR, STK35, API5, CIZ1, SSU72, HOMER1, DIS3L2, YEATS4, GFAP, ENAH, LEF1-AS1, ALG13, NUB1, HDAC3, COL18A1, ATAD2, GPR35,
CREBL2, PFN4, SERPINI1, DEK, ENSG00000226886, TSPOAP1-AS1, NECTIN1, SLCO3A1, COL2A1, ST3GAL6, RHEB, GRM7, RPL15, UBE2E1, MMP16, ENSG00000251161, RPS6KA3, MCAT, DHRS4, ELP5, SRL, RNF139, PPM1J, LINC01280, CFDP1,
ENOX2, CDK8, ITGA7, RABGEF1, ANP32E, ATP5IF1, VWA8, WBP11, ENSG00000272273, NR3C2, TFIP11, AC008667.1, IFT46, NCOA1, SYNCRIP, ATP5MC3, HSD17B4, EXOSC4, GALNT7-DT, AC135178.4, ENSG00000245468, SMG6, SNRK, LINC00652, SMO,
SAXO4, TYW1, LDHB, FSTL5, CCDC186, NUP88, ENSG00000279491, PDXDC2P-NPIPB14P, IGF2BP1, AMPH, GPD2, RBIS, FOXP4-AS1, PPP1R37, NPC2, PTGES3L, ENSG00000148362, TMEM263-DT, MAPRE2, SPATA12, NPAS4, CWC27, ATP2B1, TOX4, PATL2,
EPHX1, ENSG00000267640, KCNMB4, ENSG00000233871, MKNK2, GPR155, ENSG00000248278, SIRPA, PTCD3, ENSG00000196295, ENSG00000244239, SHD, BLTP3B, ENSG00000228782, CARMIL1, TMEM222, THSD7A, BTG3, MKRN1, TFB2M, ENSG00000226200, SNHG21, DLEU2, DIP2A, SAFB,
GOT1, ZNF84-DT, ENSG00000259132, ITGB1-DT, UBR5, FMR1, ZNF773, GRIFIN, TRCR1, PCDH9, GEM, ZNF611, ASF1B, CDK17, ENSG00000258402, RBM38, TNFRSF12A, TBC1D12, TPI1P2, ENSG00000282840, HAX1, SLC3A2, POU3F3, MTPAP, PIGT,
ENSG00000224467, ANKLE2, RHOT1, SNORD48, SLC35D1, UTP14A, PJA2, ENSG00000245322, ENSG00000246250, GALNT11, PHC1, MBLAC2, LINC02709, RNF181, NMT1, RIMS1, ENSG00000171714, AL358473.1, HERPUD2, PRKAG1, MSRB1, GRPEL2, HDGF, ENSG00000259054, REEP5,
ARMC3, GYG2, TIMM17A, DYRK3, ENSG00000279691, ISYNA1, ENSG00000224086, CDH13-AS2, ZBTB9, ENSG00000283549, PMM1, CDCA4, MAP2, ZFX-AS1, ENSG00000272679, PRELID1, TTLL10, TXNIP, TEX10, WIPF2, GPR37, TIPIN, AMOTL2, ENSG00000250913, ZKSCAN1,
PIGN, FKBP5, WNT9A, OSR2, HOXA1, SNAPC5, OSMR, PTPN11, CTBS, MGAT4A, PHOSPHO2, ZNF444, KIAA0825, MTUS1-DT, C17orf100, GPC4, MBTPS2, RRP8, ENSG00000270504, ENSG00000233937, ZNF69, NCKAP5L, TRAPPC8, ARHGEF26-AS1, NFATC3,
PTGES2-DT, PREX1, AL450992.1, ENSG00000255198, ERICH6, EMD, RAB11FIP4, NRSN2, DISP3, MIR1915, DCAF6, GPR107, CEP57L1, PUS3, THAP2, XBP1, METTL14, TRMT1L, GNAS, DOHH, SSTR2, SRRM2-AS1, ADK, MMP24OS, MYO10,
MAK16, ARRDC3, OTUD7A, TPPP, GORASP2, ELOVL1, C19orf81, PTENP1-AS, C7orf25, Z94721.1, THBS4, POLL, SPATS2L, YJU2B, AC027307.1, IPO7, C8orf58, NDUFV1-DT, ENSG00000258677, IL6ST-DT, IDI1, FCHO1, CAP1P2, PACRGL, PPHLN1,
GTF2IP1, ANXA4, ENSG00000196951, RPL34, ENSG00000176124, PGD, AR, INA, SLC25A1, ENSG00000267750, PTPDC1, ENSG00000226856, ZNF547, ENSG00000242797, CAP2, MED19, ADAMTS7, SPON1, MEF2C-AS1, FHIT, EIF4A3, APH1A, MED7, MCU, LINC01471,
PRSS27, ENSG00000279140, FAM174C, EIF6, CBX7, LACTB, CAP1, AC040914.1, ARPC1A, LINC01145, RN7SKP175, MYCL, STK33, IKZF5, TRIP13, OCIAD1, ENSG00000275121, SRGAP3, DDX5, GUSBP11, LRRC40, DDX55, TCFL5, TRAPPC4, UBE2J2,
EXTL2, XIAP, ZNF563, ENSG00000223935, NPAS1, GATA5, ZNF764, FHAD1, MYG1, TBCCD1, RANBP6, AC104564.4, CACNB3, YIPF3, MOCS2, ENSG00000280303, ENSG00000186047, KCTD3, ZBTB25, MYH9-DT, UQCC4, ENSG00000245526, FAM222A-AS1, ZSCAN1, PDCL3,
MYRFL, PYURF, AC135048.3, SP1, ENSG00000225264, DNAJC27, ENSG00000267422, AC110285.2, PCBP1-AS1, RPAP1, C5orf15, PTPRO, CDC42EP4, FNTA, ENSG00000257135, FAABTP, EPC2, FNDC3A, ENSG00000224277, LOC101927702, RTCA, EPS15, ZMYM2, POC1A, PITPNB,
WDR87, AC025580.3, WNK1, OBI1, FAM168A, MYCBP2-AS1, VSIG10L, KHNYN, HDHD5, PSME1, UBXN6, ZNF25-DT, LAMA1, PPP5D1P, RBX1, GPX1, LINC02730, RPRML, ZNF555, AFMID, VPS45, AC024267.6, PIEZO1, SKIDA1, GPM6B,
ANKRA2, ZNF282, SOX12, VSIR, KLHDC2, ABCA7, COL25A1, MRPS5, RAB37, DAPK1, SMC5, ACSF3, ZZZ3, FOXJ1, ZNF358, MAPDA, SNRPN, WWC3, SETDB1, RAI2, PGAM5, PINK1, NIPAL3, NID1, STXBP4,
KDSR-DT, MYCNOS, ENSG00000280040, JMJD1C-AS1, RIC8A, H2BC8, ENSG00000264668, ATP13A1, U2AF1L4, HTR7P1, C1QBP, KBTBD8, CHST11, UBTF, TSN, CKMT2-AS1, TIMM23B, AC023403.1, ENSG00000275674, EML3, KCNJ5-AS1, ENSG00000273269, MRM3, PLEKHH1, MICALL2,
SSBP3, QDPR, PPIH, ENSG00000177822, AP003385.3, SOCS3, OS9, LOC100506235, PITPNA-AS1, ENSG00000256725, ACIN1, MRPL35, ATP11A, KLHL8, MYADM, STIM2, C6orf136, CSTPP1, SENP3, RBFOX2, LRRFIP2, MYO1F, GAMT, AL137856.1, URB2,
NUP98, NDUFB3, RSAD2, ATP6V0A2, UBP1, CISD2, TAF1A, MTFR1, AC107373.2, RABL6, MECR, NOL11, FAM216A, RCAN1, CCDC12, MIR3678, SF3A1, LRRCC1, THAP7-AS1, AC016257.1, CPLX1, ZHX3, RF02164, CNOT2, SNX14,
RAB24, PRKAR2B, AC083880.1, CNIH1, FAM234A, BCS1L, KEAP1, CAPN10, AC010198.1, ADCK2, FDXACB1, CCNDBP1, ZNF577, AL359878.1, RPL22, SMG1, ENSG00000277511, LINC02614, MZT1, CSGALNACT2-DT, ENSG00000203709, UTP15, SLC25A3, RHOB, STRADA,
DLG5, EVI5, GNPDA1, PLPP1, LYPLAL1, PRR5, SRP19, RALYL, SLITRK5, POMP, AL157813.1, GABRD, MYBPHL, CCDC136, POLR1H, PPIL4, CCDC66, NUDT10, CD81, CPOX, SDCBP, AC092944.1, TRAPPC10, ST8SIA1, SCAF1,
VWA3B, FANK1, ENTPD6, NR1H2, CHN1, ENSG00000267676, NCK1-DT, ENSG00000233058, DHX34, MIR124-2HG, AC004771.3, EPOR, ENSG00000275646, COX18, CTXND1, MMD2, CDK14, PLEKHA7, AL162386.2, PKN3, STX3, CLSTN3, ENSG00000274430, SCAMP1-AS1, PDCD11,
ZBTB8A, JMJD1C, TH, LINC02280, AXL, XIST, HNRNPUL2-BSCL2, ZNF132, STK25, ADPRM, TIMM8B, CUTC, ITCH, DHCR7, RABEP1, GNA13, AL049780.2, MIR762HG, TRMT61B, MRPL44, RPL4, ACAP2, ENSG00000268230, ENSG00000258655, NUAK2,
SAT2, TIGAR, NFKBIZ, SMG1P1, SEC24B-AS1, CBFA2T2, AC013726.1, MIR191, UGCG, NATD1, DTX2, ZFHX3-AS1, S100A10, TSPAN17, STARD10, VGLL4, ARRB2, HSPG2, ENSG00000276609, POLR3G, NELFCD, PMF1, AL133481.1, AC012368.1, PLTP,
KCTD20, UGGT1, LSM14B, HAPSTR2, ARHGEF28, WASF2, TOX-DT, AP001160.3, SYMPK, THAP6, INIP, NAA25, ZFAND2B, DESI1, GLI2, TMX2, NEGR1, COQ4, BRSK1, AC009570.1, PLGRKT, GUSBP1, ROBO2, C1GALT1C1, CAMK2A,
MND1, ZNF416, CCNT1, AC022113.1, LUZP2, MTURN, INSR, CACNG5, DLGAP5, ENSG00000236869, FZR1, GARIN5A, TOGARAM1, ADAP2, KLHL32, SPAST, CTBP1, DPY19L2, KRR1, NPIPB2, HJURP, PIN1, FBXO5, ENSG00000278922, NAGK,
SNRPD3, ZNF517, SMKR1, DIP2B, PAPOLG, FAM169A, NUDT22, TPM4, BICDL1, SP3, CCDC85C, CD83, NEUROG1, STK4, KRT10, MRPL34, CLK2, ERO1A, ADCY3, MFSD6, POLE3, LCIIAR, ENSG00000260669, TAT-AS1, CHD4,
ITPRIPL2, DDX3X, RNF166, KDM5C, WASF3, HRAS, NDFIP1, AC010504.1, THOC2, KPNA1, ATG2A, C12orf76, HSD11B1L, INTS6-AS1, FRMD6, GTPBP6, AL020996.1, SNN, KDM5A, CALCOCO2, TXNDC12, MAP3K2, SNX6, NEUROG2, MIR9-1HG,
HSPA9, LAMA2, CHD7, BDNF, AC073389.1, GALNT2, CRYBB2P1, MACROD1, MRPL32, FBH1, FAM234B, HEXB, SFT2D2, SPNS1, HDAC5, LINC00240, FDPS, SNCAIP, ZNF610, ENSG00000267642, CDC40, DNM1L, USP38, PVT1, CBX2,
LOC101929408, ENSG00000258924, CDK7, RSL1D1, LRRC78P, SLC10A4, AC009061.1, SUPV3L1, CAD, CBL, TMEM120B, OLFM2, TMEM200B, WDR37, MRPS25, AP000757.2, FBXL19-AS1, PAFAH2, MLF1-DT, MARCHF10-DT, ENSG00000258539, BTRC, JPH3, PBX4, ZNF587,
IDH3G, CHEK1, UHRF2, TMPO-AS1, B4GALT5, NLK, KRABD3, AC106870.1, EIF2B5, ENSG00000258633, UXT, DENND6A, BRMS1, CERS5, DACH1, TTC23, EOLA2, ENTREP3, ALDH3A2, GEMIN6, CSNK1E, SSBP4, MEIG1, HEXA-AS1, ACOX1,
PRKAA1, AL691403.2, TCEA2, ENSG00000202360, AC105137.2, RTN4RL2, SAMD3, CBLL1, ZSCAN10, ZNRF2, PROX1, MYL5, ABCF3, MRPL30, CYYR1, LINC02356, FBXL13, BTG2-DT, SYNPO, FAM168B, ZNF446, RTL5, ANKH, GATC, AL133551.1,
ENSG00000154874, GRWD1, HACD3, IFNAR1, PHF24, DYNC1LI2, ZFP37, TMCO6, ASCC1, LCA5L, XPO6, PTPRS, PHACTR4, ST6GALNAC3, SRP14-DT, ENSG00000266929, TENT5A, KRIT1, NECTIN1-AS1, FRG1, DNAH2, ENSG00000248503, MIR132, EEPD1, CYB5D2,
ENSG00000280160, TNFSF12-TNFSF13, PSMB1, INO80C, RESF1, TMA16, RBM3, RB1-DT, LRIG3-DT, PYCR3, RRAGB, LRRC42, MBTD1, HIGD1A, MSANTD2-AS1, DNAJC27-AS1, EOLA2-DT, PIAS1, TMEM14B-DT, NHLRC2, PITPNM1, NARF-AS2, ENSG00000277602, CTR9, SLC6A12-AS1,
PLEKHA2, ZCCHC18, ZNF230, MEX3B, NIBAN2, PLCXD1, ZBTB6, MIR3180-5, PHB2, CERK, HNRNPL, BCR, SNRPA1-DT, C8orf33, RNF44, GAS2L1, PSMG2, COG8, SPTSSB, ENSG00000124593, PARP10, H2BC12, ADAMTS2, PHF20L1, DUS1L,
DSTYK, XRN2, SUCLG2-DT, DNAJC25-GNG10, HIVEP2, ARL1, BOD1L1, IQCB1, H4C11, ACTG1P25, DYRK2, ASPSCR1, PTK2B, HIBADH, GPC1, ANXA6, GGH, MIR219A1, CASP2, DTNB, PRIM1, DHRS11, SKA1, SH3GLB1, ENSG00000238123,
DENND1C, TRGV7, CAV1, ORC2, SLC71A2, EIF3D, PIK3R4, MIR3143, ZC3H14, UNC45A, IQCH, QARS1, ALKBH1, MFSD2A, FRMD6-AS1, HOOK3, SLC27A1, SLTM, KCNB1, DIDO1, SMAD2, UBR3, KIF1A, PITPNA, PWWP3A,
PRKD2, NFE2L1, MIR4674, NAP1L1, ENSG00000231170, PIM1, TRMT9B, PCNX4, RPL29, MEX3C, ZBTB21, KPNA6, ZNF597, ENSG00000253720, UBR4, TMEM25, ELAVL3, RHBDD1, PIP4K2C, TMEM121, GATD1-DT, FGF2, MTX1, SEZ6, GEMIN8,
ARHGEF18, GLRX3, ZC4H2, AKR1A1, TBC1D2B, TRIM32, ZNF511-PRAP1, DNPEP-AS1, SUGCT, ZNF839, FARP1, YAF2, HOMER3, IMPDH2, GADD45B, FAM161B, SUCO, FBXL15, PPM1A, ATP6V0E2-AS1, C9orf163, C2orf68, C2orf15, TFIP11-DT, PAIP1,
BHLHE41, ZSCAN12, PSD, AL161937.1, ELMOD3, SBK1, AC005920.1, ACAP1, USP13, JADE1, COPS5, PLEKHM1P1, ELAC2, AC006449.6, TAP2, DESI2, ENSG00000234773, ATL2, AL512598.1, PARP16, PCYOX1, HMGN3, RCOR2, LOC102723324, ZNF480,
FDX2, BCL2L13, DYNLL2-DT, MIR153-1, PCDH10-DT, PDLIM7, KANSL1, HOXD3, ENSG00000255254, MAST3, TXNDC11, DMC1, LMBR1, CYBC1, OTUD4, NKIRAS1, TVP23C-CDRT4, SMARCD3, L3MBTL2, YARS1, DNAJC21, TFAP2A, CORO1A, CARHSP1-DT, CACNA1H,
CCND1, ERVK3-1, HELZ2, ENSG00000273025, PDSS1, ZBTB46, TTC33, RADIL, AC145207.2, MKI67, FLOT1, C14orf93, KHSRP, GMFG, TMEM132A, MAP2K4P1, TATDN1, KLHL11, PEAK1, RPL17-C18orf32, ZNF44, ZNF502, ZNF559, SMPD3, NARS2,
ENSG00000262099, ATMIN, KDSR, ENSG00000214265, H2AC11, LRRFIP1, HLF, SZRD1, GALNT10, ORMDL3, USE1, EIF4G2, CEP63, SCAPER, BARD1, NIF3L1, TBCD, KIAA1191, KCTD14, MAPRE3, TSPAN7, FAM131C, ABCC4, MAGI3, SLC25A20,
FBXO41, TFEB, LOC124900275, TMEM119, ENSG00000271857, FAM3C, HROB, TET1, PRKCQ-AS1, DCUN1D4, THOP1, PDXDC1, AF067845.5, CEBPA-DT, AP1AR, ENSG00000267299, PTGR3, CNN2, NUP93-DT, RRS1, SPATA33, SP8, UTP18, DVL2, ASB16-AS1,
FAM20C, NEMF, ENSG00000249740, ZNF408, CCDC149, BRCA2, LAP3, ZNF341-AS1, ABHD16A, GTF2B, NUP50-DT, BLOC1S5-TXNDC5, KCNH6, TRIM25, MIR4487, YWHAQ, GPRASP2, SCRN2, IFT22, HSPA1A, ELMO2, CLP1, UBE3B, SERINC5, RNU1-1,
FBXL4, AC087392.5, CLINT1, G3BP2, NEK4, TK2, AC104123.1, KLF7, PPP1R3D, BARHL1, SKI, FN1, IPO13, ACSS2, AC011466.1, G2E3, FGD1, PAPOLA, ENSG00000264538, SAP30L-AS1, CRYZL1, ENSG00000267282, FBXL18, AC010336.1, ZNF85,
PMAIP1, CRYZ, AC211476.2, THOC5, TAGLN2, ERN1, CERKL, ENSG00000271335, EFHB, F2R, RAB11FIP2, LINC02798, APEX1, SKIC8, CYTH3, ENSG00000240790, RIOX1, HSD17B1-AS1, ZNF573, ENSG00000260170, KCNN1, RIF1, KCNJ10, CCNL2, C1D,
GAP43, MAFF, STAT2, ENSG00000250644, ABHD4, SESTD1, ENSG00000225422, COL4A2, CEP112, ZNF614, ATF3, PPM1K, SIPA1L3, PRPH, GPSM1, ENSG00000262880, KHDRBS3, PLD3, CDHR1, ENSG00000269019, LHFPL5, SRSF10, DICER1, ATG4B, TNS2-AS1
